# voltage-gated sodium channel complex

Organism: Xenopus tropicalis
Source: Gene Ontology annotations
Aspect: cellular component
Evidence codes: IBA biological aspect of ancestor; IEA electronic annotation

A sodium channel in a cell membrane whose opening is governed by the membrane potential.

Genes annotated directly: part of, IEA; IBA (8):
scn1a, scn1b, scn2a, scn3a, scn3b, scn4a, scn5a, scn8a

Genes annotated directly: part of, IBA (9):
cacna1a cacna1b cacna1c cacna1e cacna1f cacna1s LOC100496654 scn2b scn4b

Identifier: GO:0001518
Synonyms: voltage gated sodium channel complex; voltage-dependent sodium channel complex; voltage-sensitive sodium channel complex
Parent terms: is a sodium channel complex; is a plasma membrane protein complex
